Gene set: MP:0008918 microgliosis
Species: Mus musculus
Database: Enrichr library MGI Mammalian Phenotype 2017
Set type: genes associated with a phenotype

Genes (36):
- Gjc2 (gap junction protein, gamma 2)
- Cers6 (ceramide synthase 6)
- Htt (huntingtin)
- Cd40lg (CD40 ligand)
- Ercc2 (excision repair cross-complementing rodent repair deficiency, complementation group 2)
- Psap (prosaposin)
- Slc33a1 (solute carrier family 33 (acetyl-CoA transporter), member 1)
- Ndufs4 (NADH:ubiquinone oxidoreductase core subunit S4)
- App (amyloid beta precursor protein)
- Hgsnat (heparan-alpha-glucosaminide N-acetyltransferase)
- Sod1 (superoxide dismutase 1, soluble)
- Fam161a (family with sequence similarity 161, member A)
- Cx3cr1 (C-X3-C motif chemokine receptor 1)
- Slc20a2 (solute carrier family 20, member 2)
- Hsd17b4 (hydroxysteroid (17-beta) dehydrogenase 4)
- Rho (rhodopsin)
- Slc6a8 (solute carrier family 6 (neurotransmitter transporter, creatine), member 8)
- Grn (granulin)
- Nxnl1 (nucleoredoxin-like 1)
- PCDHG
- Drd2 (dopamine receptor D2)
- Ercc6 (excision repair cross-complementing rodent repair deficiency, complementation group 6)
- Scyl1 (SCY1-like 1 (S. cerevisiae))
- Zfp106 (zinc finger protein 106)
- Tspan2 (tetraspanin 2)
- Trib2 (tribbles pseudokinase 2)
- Npc1 (NPC intracellular cholesterol transporter 1)
- Ercc8 (excision repaiross-complementing rodent repair deficiency, complementation group 8)
- Plp1 (proteolipid protein (myelin) 1)
- Csf1r (colony stimulating factor 1 receptor)
- Mapt (microtubule-associated protein tau)
- Lrrk2 (leucine-rich repeat kinase 2)
- Atp1a3 (ATPase, Na+/K+ transporting, alpha 3 polypeptide)
- Clcn7 (chloride channel, voltage-sensitive 7)
- Scarb2 (scavenger receptor class B, member 2)
- Arsg (arylsulfatase G)
